Cholestasis of pregnancy
Homo sapiens, DisGeNET, curated associations

UMLS: C0268318
Class: Disease or Syndrome

Associated genes (8):
- ABCB4 (ATP binding cassette subfamily B member 4): score 0.60; CTD, ORPHANET; 1 papers
- ATP8B1 (ATPase phospholipid transporting 8B1): score 0.58; CTD, ORPHANET; 1 papers
- ABCB11 (ATP binding cassette subfamily B member 11): score 0.40; ORPHANET; 1 papers
- ABCC2 (ATP binding cassette subfamily C member 2): score 0.35; GENOMICS_ENGLAND; 2 papers
- NR1H4 (nuclear receptor subfamily 1 group H member 4): score 0.35; ORPHANET; 1 papers
- TNF (tumor necrosis factor): score 0.33; CTD; 1 papers
- VCAM1 (vascular cell adhesion molecule 1): score 0.31; CTD; 1 papers
- ABCG8 (ATP binding cassette subfamily G member 8): score 0.30; GENOMICS_ENGLAND; 1 papers
